EBV LMP1 signaling(Mus musculus)
Mus musculus (genes given as human orthologs), Harmonizome dataset WikiPathways Pathways 2014

Link: http://www.wikipathways.org/instance/WP1243_r69897
Set type: pathway

Genes (20):
TRADD PDLIM7 TRAF6 IKBKG TRAF1 NFKB2 CHUK HSP90AA1 MAPK1 MAP3K14 TNF MAPK8 IFNB1 MAP3K3 CCL5 NFKB1 CCL20 IKBKB RELA IRAK1
